giardiasis
Homo sapiens, Harmonizome dataset DISEASES Text-mining Gene-Disease Association Evidence Scores

A parasitic protozoa infectious disease that involves infection of the small intestine by a single-celled enteric protozoan parasite Giardia intestinalis. The symptoms include greasy and malodorous stools, diarrhea, abdominal pain, bloating, nausea, and vomiting. (Human Disease Ontology, DOID_10718)

Set type: disease
Association: gene-disease associations from automated text-mining of biomedical literature
Measurement: association by text-mining

Genes (78):
TPI1 LCT CD79A OTC TREH OR2H2 ALDOC SI ALDOB DBF4 ALDOA GSPT1 GNPDA2 DERA EEF1A1P6 CACNA1B SLC5A11 MAN2C1 TEN1 GNPDA1 SLC2A5 CD53 EEF1A1 OAZ1 PAPSS1
DEFA5 CDC7 DIO1 PNLIP PPT2 ATP4A ATP12A TJP1 CD4 SYNE2 PAF1 ENO1 PCNT SIX2 ABO PIGR CLDN1 APRT CLDN7 SPSB1 ALB CEL PIDD1 G6PD MEGF6
ALPI IDH2 HGS ALPG ALPP ALPL TLR6 SRCIN1 FDPS LALBA UGCG TXN PRDX1 MYLK CASP3 CKM ITGA2 CELA3B ADRA1D HPRT1 HSP90AA1 TLR1 SUMF2 CELA1 LTF
HLA-DMA ALLC AVPR2
